Organism: Drosophila melanogaster
Source: FlyBase phenotype annotations (phenotypic class, or the anatomical structure affected)

Genes whose perturbation gives this phenotype (2):
- pros (prospero): pros<17> (somatic clone) PMID:22049409
- smo (smoothened): smo<3> (cell non-autonomous, somatic clone) PMID:17224402

Further genes annotated to more specific terms (8):
- acj6 (abnormal chemosensory jump 6)
- drpr (draper)
- ham (hamlet)
- nub (nubbin)
- Or42a (Odorant receptor 42a)
- pdm3 (pou domain motif 3)
- psidin (phagocyte signaling impaired)
- Sema1a (Semaphorin 1a)

Phenotype: maxillary palp olfactory receptor neuron
Odorant receptor neuron (ORN) whose dendrite transduces signals from a maxillary palp basiconic sensillum. The axons of these neurons fasciculate in the labial nerve and the antenno-subesophageal tract (AST) and innervate the antennal lobe.
Identifier: FBbt:00007353
Synonyms: maxillary palp ORN
Parent terms: is a eo neuron; is a adult olfactory receptor neuron
Child terms with annotated genes: adult olfactory receptor neuron Or59c (4); adult olfactory receptor neuron Or33c/85e (2); adult olfactory receptor neuron Or71a (4); adult olfactory receptor neuron Or42a (8); adult olfactory receptor neuron Or46aA (3)
